lymphoproliferative syndrome 1
Homo sapiens, GenCC gene-disease validity submissions

Identifier: MONDO:0013081

Genes (1):
- ITK (IL2 inducible T cell kinase): moderate (autosomal recessive, Ambry Genetics); definitive (autosomal recessive, ClinGen) PMID:9311799 PMID:19425169; strong (autosomal recessive, Labcorp Genetics (formerly Invitae)) PMID:16860760 PMID:22289921; strong (autosomal recessive, PanelApp Australia) PMID:9311799 PMID:10213685; 1 more
